Organism: Homo sapiens
Source: miEAA, NPInter mature

microRNAs (43):
- hsa-miR-876-5p
- hsa-miR-519d-3p
- hsa-miR-582-3p
- hsa-miR-137-3p
- hsa-miR-1178-3p
- hsa-miR-378c
- hsa-miR-942-5p
- hsa-miR-200c-3p
- hsa-miR-429
- hsa-miR-206
- hsa-miR-20b-3p
- hsa-miR-106b-3p
- hsa-miR-30e-3p
- hsa-miR-181c-3p
- hsa-miR-188-3p
- hsa-miR-106a-3p
- hsa-miR-509-3p
- hsa-miR-4276
- hsa-miR-891b
- hsa-miR-1290
- hsa-miR-190b-5p
- hsa-miR-222-3p
- hsa-miR-509-3-5p
- hsa-miR-200b-5p
- hsa-miR-378a-3p
- hsa-miR-190a-5p
- hsa-miR-93-3p
- hsa-miR-493-5p
- hsa-miR-181d-5p
- hsa-miR-3167
- hsa-miR-1246
- hsa-miR-422a
- hsa-miR-30a-3p
- hsa-miR-297
- hsa-miR-129-5p
- hsa-miR-526b-3p
- hsa-miR-3174
- hsa-miR-328-3p
- hsa-miR-24-2-5p
- hsa-miR-567
- hsa-miR-378b
- hsa-miR-30d-3p
- hsa-miR-18b-3p

microRNA set: TBC1D23
